# sphingolipid catabolic process

Organism: Homo sapiens
Source: Harmonizome dataset GO Biological Process Annotations 2023
Set type: biological process
Association: gene-biological process associations from curated gene annotations
Measurement: association by literature curation

The chemical reactions and pathways resulting in the breakdown of sphingolipids, any of a class of lipids containing the long-chain amine diol sphingosine or a closely related base (a sphingoid). (Gene Ontology, GO_0030149)

Genes (16):
SMPD4, CEL, ACER2, GLA, SMPD3, SGPL1, ENPP2, ACER1, PPT1, SMPDL3A, ASAH2, SMPD1, SMPD2, ACER3, ASAH1, SPHK1

Link: http://amigo.geneontology.org/amigo/term/GO_0030149
